Transcription factor: hcp-6 (Condensin-2 complex subunit hcp-6)
Species: Caenorhabditis elegans
Database: TransmiR v3, ChIP-seq

Level 1: binding at a predicted promoter (3):
cel-mir-239a, cel-mir-249, cel-mir-356a

Level 2: binding at a promoter supported by high-throughput data (1):
cel-mir-2215
